microRNA set: superoxide dismutase activity
Species: Homo sapiens
Database: miEAA, miRPathDB GO Molecular function mature

microRNAs (1):
- hsa-miR-203a-3p
